PMC11625982-AJH-100-10-s001.pdf-100-MYC_MYC
Homo sapiens, Harmonizome dataset Rummagene Transcription Factor Associations 2026

Study: PMC11625982
Set type: transcription factor
Association: gene-transcription factor associations from automated text-mining of biomedical literature
Measurement: association by text-mining

Genes (57):
ARID1A, ATAD3C, ATM, B2M, BCL2, BCL6, BDP1, CCND3, CD70, CD79B, CDH23, COL7A1, CSMD3, DDX3X, DNHD1, DSEL, DST, EP300, EP400, EPPK1, FAT1, FAT3, FOXO1, FRAS1, GNA13,
GNAI2, H2AC8, H2BC15, H3C6, ID3, IGLL5, IRF4, KIT, LINC02983, LRP2, MTOR, MYC, PCDH10, PIM1, PKHD1L1, PLCE1, PRDM1, ROBO2, RYR1, RYR2, RYR3, SMARCA4, SOCS1, STARD9, SYT15,
TBL1XR1, TCF3, TMEM51, TP53, WDFY3, XIRP2, ZNF257
